Organism: Homo sapiens
Source: Enrichr library BioPlanet 2019
Set type: genes taking part in a curated pathway
Resource: https://tripod.nih.gov/bioplanet/

Genes (9):
- DUSP1 (dual specificity phosphatase 1)
- DUSP2 (dual specificity phosphatase 2)
- DUSP4 (dual specificity phosphatase 4)
- DUSP6 (dual specificity phosphatase 6)
- DUSP8 (dual specificity phosphatase 8)
- DUSP9 (dual specificity phosphatase 9)
- MAPK14 (mitogen-activated protein kinase 14)
- MAPK3 (mitogen-activated protein kinase 3)
- MAPK8 (mitogen-activated protein kinase 8)

Gene set: MAP kinase pathway regulation through dual specificity phosphatases
